Organism: Gallus gallus
Source: miEAA, miRBase Seed family mature

microRNAs (1):
gga-miR-1563

microRNA set: CACAUGA
